GO term: negative regulation of interleukin-10 production
Species: Mus musculus
Database: Gene Ontology annotations
Description: Any process that stops, prevents, or reduces the frequency, rate, or extent of interleukin-10 production.
Identifier: GO:0032693
Synonyms: down regulation of interleukin-10 production; down-regulation of interleukin-10 production; downregulation of interleukin-10 production; negative regulation of IL-10 production
Parent terms: is a negative regulation of cytokine production; is a regulation of interleukin-10 production
Regulates: negatively regulates interleukin-10 production
Aspect: biological process
Evidence codes: IDA direct assay; IEA electronic annotation; IMP mutant phenotype; ISO sequence orthology; ISS sequence or structural similarity

Genes annotated directly (14):
- Btk (Bruton agammaglobulinemia tyrosine kinase): involved in, ISO; IEA
- Cd84 (CD84 antigen): involved in, IDA PMID:20628063
- Epx (eosinophil peroxidase): acts upstream of or within, IMP (negatively regulates interleukin-10 production) PMID:16926417
- Fcgr2b (Fc receptor, IgG, low affinity IIb): acts upstream of or within, IMP (negatively regulates interleukin-10 production) PMID:12385742
- Foxp3 (forkhead box P3): acts upstream of or within, IMP (negatively regulates interleukin-10 production) PMID:16275384 | involved in, ISS; IEA; ISO
- Ido1 (indoleamine 2,3-dioxygenase 1): acts upstream of or within, IMP (negatively regulates interleukin-10 production) PMID:19234212
- Jak3 (Janus kinase 3): involved in, IMP PMID:16020505
- Mir98 (microRNA 98): acts upstream of or within, IDA PMID:21609717
- Prg2 (proteoglycan 2, bone marrow): acts upstream of or within, IMP (negatively regulates interleukin-10 production) PMID:16926417
- Thbs1 (thrombospondin 1): involved in, ISO
- Tnfrsf21 (tumor necrosis factor receptor superfamily, member 21): involved in, IMP PMID:11485735
- Tnfrsf9 (tumor necrosis factor receptor superfamily, member 9): acts upstream of or within, IMP PMID:18640726
- Tyrobp (TYRO protein tyrosine kinase binding protein): involved in, IMP (occurs in microglial cell) PMID:25690660
- Vsir (V-set immunoregulatory receptor): involved in, ISO

Genes annotated directly: involved in, IEA; ISO (8):
Cd274, Pdcd1lg2, Ager, Il23r, Trib2, Il23a, Dll1, Il12b
